Organism: Homo sapiens
Source: Harmonizome
Proteins participating in complexes by manual literature curation

CALM2, HTT, TGM2 (TGM2-HD-CALM1 complex)
PRMT2 (PRMT2 homo-oligomer complex)
NONO, SFPQ (PSF-p54(nrb) complex)
F11R, ITGA2B, ITGB3 (ITGA2B-ITGB3-F11R complex)
NME1, PRUNE1 (Prune/Nm23-H1 complex)
CPLX1, SNAP25, STX1A, VAMP2 (SNARE complex (VAMP2, SNAP25, STX1a, CPLX1); A SNARE complex that contains synaptobrevin 2 (VAMP2), SNAP-25, syntaxin 1a, and complexin I (or orthologs thereof). (Gene Ontology, GO_0070032))
RAB27A, SYTL5 (Slp5-Rab27A complex)
FN1, ITGA2B, ITGB3, TGM2 (ITGA2B-ITGB3-FN1-TGM2 complex; A protein complex that consists of an alphaIIb-beta3 integrin complex bound to fibronectin and tissue transglutaminase. (Gene Ontology, GO_0071090))
CCND1, CDK4, CDK6 (CyclinD1-CDK4-CDK6 complex)
CD9, ITGA6, ITGB4 (ITGA6-ITGB4-CD9 complex; A protein complex that consists of an alpha6-beta4 integrin complex bound to the cell surface protein CD9. (Gene Ontology, GO_0071094))
BAX (BAX homo-oligomer complex)
ITGA4, ITGB1, JAM2 (ITGA4-ITGB1-JAM2 complex; A protein complex that consists of an alpha4-beta1 integrin complex bound to the cell adhesion molecule JAM2. (Gene Ontology, GO_0071101))
HDAC1, NCOR2, SIN3A (NCOR-SIN3-HDAC1 complex)
ITGA5, ITGB1, PLPP3 (Itga-Itgb1-Ppap2b complex)
PCNT, TUBGCP2, TUBGCP3 (Pericentrin-GCP complex)
BRCA1, RAD50 (RAD50-BRCA1 complex)
FOXG1, FOXO3, SMAD3, SMAD4 (SMAD3-SMAD4-FOXO3-FOXG1 complex)
GSN, ITGAV, ITGB3 (Itgav-Itgb3-Gsn complex; A protein complex that consists of an alphaV-beta3 integrin complex bound to gelsolin. (Gene Ontology, GO_0071096))
XRCC5, XRCC6 (Ku70/Ku86 complex)
EGR1, EP300 (EGR-EP300 complex)
RHOT2, TRAK1 (MIRO2-Milton complex)
IKBKB, MAP3K14 (IKKB-NIK complex)
LLGL1, PARD6B, PRKCI (LLGL1-PAR-6B-PRKCI complex)
HIVEP1, SPEN (Spen-Hivep1 complex)
CLNS1A, SNRPD1, SNRPD3 (6S methyltransferase complex)
GPS2, MSH4, MSH5 (MSH4-MSH5-GPS2 complex)
MED4, VDR (Vdr-Med4 complex)
NCOR1, SKI, SMAD2 (SMAD2-SKI-NCOR complex)
GATA1, GFI1B (Gata1-Gfi1b complex)
EED, EZH2, YY1 (EED-EZH-YY1 polycomb complex)

Collection: CORUM Protein Complexes
